Organism: Homo sapiens
Source: Harmonizome dataset NURSA Protein Complexes
Set type: protein complex
Association: protein-protein complex associations by identification of protein in complex recovered using IP-MS
Measurement: protein complex by immuno-precipitation followed by mass spectrometry

Genes (65):
PTMA ANP32A SEPTIN8 MCMBP HSPA8 SEPTIN10 NUMA1 TUBA3E HSPA6 TUBA1C TUBB TMPO SEPTIN6 PIAS1 CSTF3 EXOSC2 GTF2I CIT TSC2 CCAR2 PALM3 KNSTRN HSPA1L LMNA MATR3
EIF4ENIF1 NUCLEOLIN HSPA1B SNU13 TUBGCP3 HSP90AB1 SEPTIN7 CDC5L SLC46A3 EEF1A1 KIFC1 RERE MMAB ACTG2 RBBP7 RPL22 GALNT10 VIM CPD LRRC10 HSPA2 HNRNPU TUBB4B PIAS2 NDUFAF5
RPS18 FHL3 GAB3 PLPPR4 TUBB6 RPS15A RPS16 TOP2A EPOR HSPA5 SNRNP200 B3GLCT TUBB2A RPL10A PRKDC

Gene set: BL2596 (PIAS2)
